Organism: Sus scrofa
Source: Gene Ontology annotations
Aspect: biological process
Evidence codes: IBA biological aspect of ancestor; IEA electronic annotation; ISS sequence or structural similarity

Genes annotated directly (3):
- APLNR (apelin receptor): involved in, IBA
- MEF2C (myocyte enhancer factor 2C): involved in, ISS
- PTEN (phosphatase and tensin homolog): involved in, IBA

Genes annotated directly: involved in, IEA (9):
- ANGPT1 (angiopoietin 1)
- STRA6 (signaling receptor and transporter of retinol STRA6)
- FOXS1 (forkhead box S1)
- TCF7L2 (transcription factor 7 like 2)
- PDGFRB (platelet derived growth factor receptor beta)
- COL1A1 (collagen type I alpha 1 chain)
- NPR2 (natriuretic peptide receptor 2)
- RAPGEF2 (Rap guanine nucleotide exchange factor 2)
- FOXF1 (forkhead box F1)

Further genes annotated to more specific terms (179):
A0A5G2QHX1, ACKR3, ACVRL1, ADGRA2, ADM, ADM2, ADTRP, AGGF1, AMOT, AMOTL1, AMOTL2, ANG, ANGPT2, ANGPTL3, APLN, APOLD1, AQP1, CALCRL, CCM2, CCM2L, CCN3, CD34, CD93, CDH13, CFC1,
CHRD, CLEC14A, COL18A1, COL4A1, CUL7, CYP1B1, DLL1, DLL4, E2F7, E2F8, EDN1, EDN2, EDNRA, EFEMP2, EFNB2, EGF, EGFL7, EGFL8, EGR2, EHD4, EIF2AK3, EMCN, ENG, EPGN, EPHA2,
EPHB1, EPHB2, EPHB3, EPHB4, FBN1, FLT1, FLT4, FOXH1, FOXN1, GAB1, GATA6, GDF2, GJA5, GLMN, GPLD1, GPR15, GPR15LG, GREM1, HAS2, HES1, HEY1, HEY2, HOXA1, HOXA3, HOXA7,
HOXB13, HOXB3, HPSE, I3LUB6, IGFBP7, IL18, ITGA2B, ITGA5, ITGAV, ITGB1, JAG1, JAM3, JMJD6, KDR, LAMA1, LEP, LEPR, LOC106504268, LOX, LOXL2, LRP2, LRP5, LYL1, ME3, MED1,
MEIS3, MESP1, MIA3, MICALL1, MINAR2, MMRN2, MYH9, MYLK, NAXE, NCL, NDNF, NGFR, NKX3-1, NOTCH1, NOX1, NPPC, NRARP, NRCAM, NRP1, NRP2, OSR1, OTULIN, PANK2, PAXIP1, PDCL3,
PDGFRA, PECAM1, PGF, PIK3R3, PKD1, PKNOX1, PLXND1, PROX1, PTK2B, PTPRB, RAMP1, RAMP2, RASA1, RASIP1, RECK, ROBO1, ROBO2, ROBO4, RSPO3, S1PR1, SAT1, SCG2, SCN11A, SEMA3C, SEMA3E,
SERPINE1, SFRP2, SLC31A1, SLIT2, SMAD7, SOX17, SOX18, SOX4, SPRED1, SRF, SYK, TBX20, TBX4, TCF21, TEK, TFAP2B, TGFB1, TGFBI, TGFBR1, TGFBR2, THBS1, TMED2, TMEM201, VEGFA, VEGFB,
VEGFC, VEGFD, WT1, YWHAZ

GO term: blood vessel development
The process whose specific outcome is the progression of a blood vessel over time, from its formation to the mature structure. The blood vessel is the vasculature carrying blood.
Identifier: GO:0001568
Parent terms: is a animal gross anatomical part developmental process; part of vasculature development
Child terms with annotated genes: blood vessel maturation (3); blood vessel morphogenesis (170); placenta blood vessel development (4); blood vessel endothelial cell differentiation (3); artery development (31); venous blood vessel development (8); coronary vasculature development (12); glomerulus vasculature development (11)
